# chronic inflammatory response (GO:0002544)

Organism: Rattus norvegicus
Source: miEAA, GO Annotations indirect mature

microRNAs (10):
rno-let-7d-5p, rno-miR-1-3p, rno-miR-10b-5p, rno-miR-124-3p, rno-miR-134-5p, rno-miR-190a-5p, rno-miR-206-3p, rno-miR-27b-3p, rno-miR-290, rno-miR-376b-5p
